MCAS
Homo sapiens, Enrichr library DepMap WG CRISPR Screens Sanger CellLines 2019

Set type: genes whose CRISPR knockout reduces the fitness of a cancer cell line
Resource: https://depmap.org/

Genes (50):
- VDAC3 (voltage dependent anion channel 3)
- METTL15 (methyltransferase 15, mitochondrial 12S rRNA N4-cytidine)
- GMNN (geminin DNA replication inhibitor)
- IL9R (interleukin 9 receptor)
- PSG2 (pregnancy specific beta-1-glycoprotein 2)
- VOPP1 (VOPP1 WW domain binding protein)
- MUC20 (mucin 20, cell surface associated)
- CCDC144NL (CCDC144A N-terminal like (pseudogene))
- MYH9 (myosin heavy chain 9)
- CXXC1 (CXXC finger protein 1)
- KRTAP9-6 (keratin associated protein 9-6)
- KRT86 (keratin 86)
- KRTAP10-4 (keratin associated protein 10-4)
- WBP1 (WW domain binding protein 1)
- TLK2 (tousled like kinase 2)
- RPL26L1 (ribosomal protein L26 like 1)
- LCE5A (late cornified envelope 5A)
- VCX2 (variable charge X-linked 2)
- CRIPTO (cripto, EGF-CFC family member)
- KRT33A (keratin 33A)
- ANXA8L1 (annexin A8 like 1)
- NXT1 (nuclear transport factor 2 like export factor 1)
- DSTN (destrin, actin depolymerizing factor)
- AMY1B (amylase alpha 1B)
- SSX3 (SSX family member 3)
- FECH (ferrochelatase)
- RNF4 (ring finger protein 4)
- MRPL10 (mitochondrial ribosomal protein L10)
- RRAGC (Ras related GTP binding C)
- RTEL1 (regulator of telomere elongation helicase 1)
- RFWD3 (ring finger and WD repeat domain 3)
- RGPD2 (RANBP2 like and GRIP domain containing 2)
- SLC7A5 (solute carrier family 7 member 5)
- ISY1-RAB43 (ISY1-RAB43 readthrough)
- ADH5 (alcohol dehydrogenase 5 (class III), chi polypeptide)
- FOSL1 (FOS like 1, AP-1 transcription factor subunit)
- PPP2CA (protein phosphatase 2 catalytic subunit alpha)
- NXF1 (nuclear RNA export factor 1)
- LIAS (lipoic acid synthetase)
- WDR74 (WD repeat domain 74)
- KRAS (KRas proto-oncogene, GTPase)
- SLC4A7 (solute carrier family 4 member 7)
- GPX4 (glutathione peroxidase 4)
- TRPM7 (transient receptor potential cation channel subfamily M member 7)
- LIMS4 (LIM zinc finger domain containing 4)
- SLC25A38 (solute carrier family 25 member 38)
- KRTAP19-3 (keratin associated protein 19-3)
- IFNA1 (interferon alpha 1)
- H2AZ1 (H2A.Z variant histone 1)
- AMD1 (adenosylmethionine decarboxylase 1)
